microRNA: gga-miR-222b-5p
Species: Gallus gallus
Database: miRDB v6.0
Method: targets predicted by MirTarget, scored from 50 to 100; a score above 80 is most likely real

Predicted targets, score 80 to 90 (78):
- LARGE1 (LARGE xylosyl- and glucuronyltransferase 1)
- AGPAT5 (1-acylglycerol-3-phosphate O-acyltransferase 5)
- ZBTB40 (zinc finger and BTB domain containing 40)
- CRCP (CGRP receptor component)
- SLC5A11 (solute carrier family 5 member 11)
- HHLA2 (HHLA2 member of B7 family)
- SLC35F5 (solute carrier family 35 member F5)
- LRIG1 (leucine rich repeats and immunoglobulin like domains 1)
- LRRN3 (leucine rich repeat neuronal 3)
- SMC1B (structural maintenance of chromosomes 1B)
- GTF2A1L (general transcription factor IIA, 1-like)
- USP2 (ubiquitin specific peptidase 2)
- NOA1 (nitric oxide associated 1)
- FAM171A1 (family with sequence similarity 171, member A1)
- LOC418667 (granulocyte-macrophage colony-stimulating factor receptor subunit alpha-like)
- JMJD6 (arginine demethylase and lysine hydroxylase)
- KIF20A (kinesin family member 20A)
- BAG4 (BAG cochaperone 4)
- ITGB6 (integrin subunit beta 6)
- EML6 (EMAP like 6)
- CCDC117 (coiled-coil domain containing 117)
- KCTD15 (potassium channel tetramerization domain containing 15)
- HES5A (hes family bHLH transcription factor 5A)
- ISOC1 (isochorismatase domain containing 1)
- NDUFB9 (NADH:ubiquinone oxidoreductase subunit B9)
- LOC101751545 (cyclin-dependent kinase inhibitor 1-like)
- HSPA9 (heat shock protein family A (Hsp70) member 9)
- SMIM4 (small integral membrane protein 4)
- CCDC186 (coiled-coil domain containing 186)
- PROM1 (prominin 1)
- CPOX (coproporphyrinogen oxidase)
- TECPR1 (tectonin beta-propeller repeat containing 1)
- PDE7A (phosphodiesterase 7A)
- LIN7C (lin-7 homolog C, crumbs cell polarity complex component)
- LOC769329 (ankyrin repeat domain-containing protein 40-like)
- SMYD3 (SET and MYND domain containing 3)
- LOC100857573 (dual specificity protein phosphatase 13 isoform MDSP-like)
- STRN (striatin)
- SLC16A1 (solute carrier family 16 member 1)
- KCNK2 (potassium two pore domain channel subfamily K member 2)
- PDC (phosducin)
- SNAP29 (synaptosome associated protein 29)
- ZBTB20 (zinc finger and BTB domain containing 20)
- PP2D1 (protein phosphatase 2C like domain containing 1)
- NUDT19 (nudix hydrolase 19)
- TBC1D22B (TBC1 domain family member 22B)
- CYYR1 (cysteine and tyrosine rich 1)
- C16orf52 (C16orf52 homolog)
- NR4A2 (nuclear receptor subfamily 4 group A member 2)
- AREL1 (apoptosis resistant E3 ubiquitin protein ligase 1)
- ERMN (ermin)
- TSPAN1 (tetraspanin 1)
- KIF11 (kinesin family member 11)
- CNOT2 (CCR4-NOT transcription complex subunit 2)
- PABPC1 (poly(A) binding protein cytoplasmic 1)
- SREK1 (splicing regulatory glutamic acid and lysine rich protein 1)
- CDKL5 (cyclin dependent kinase like 5)
- ETNK2 (ethanolamine kinase 2)
- TMEM161B (transmembrane protein 161B)
- SLCO4A1 (solute carrier organic anion transporter family member 4A1)
- WDCP (WD repeat and coiled coil containing)
- LCOR (ligand dependent nuclear receptor corepressor)
- ERGIC1 (endoplasmic reticulum-golgi intermediate compartment 1)
- CRTC1 (CREB regulated transcription coactivator 1)
- MFSD9 (major facilitator superfamily domain containing 9)
- AK3 (adenylate kinase 3)
- SNRPN (small nuclear ribonucleoprotein polypeptide N)
- FBXL5 (F-box and leucine rich repeat protein 5)
- TBC1D15 (TBC1 domain family member 15)
- SLC37A4 (solute carrier family 37 member 4)
- DNM3 (dynamin 3)
- CTNNAL1 (catenin alpha like 1)
- ZNF654 (zinc finger protein 654)
- PRRG1 (proline rich and Gla domain 1)
- EHF (ETS homologous factor)
- SIM2 (SIM bHLH transcription factor 2)
- CITED4 (Cbp/p300 interacting transactivator with Glu/Asp rich carboxy-terminal domain 4)
- LPIN2 (lipin 2)

Predicted targets, score 90 to 100 (25):
PEDS1, PTPRG, CELF4, NEUROD4, ZDHHC23, UBE2Q2, CDCA2, UGCG, RAB14, XKR6, ANO5, CYB5D2, ZDHHC20, ONECUT2, TMEM213, STAC, COL6A2, PEX5L, LOC107052143, AFF4, CASC3, KDELR2, MGAT4A, ZMYND11, HOXA5

Transcript models since retired from RefSeq, score 80 or more (39):
XM_015280530 XM_015288956 XM_004943196 XM_003641652 XM_015301861 XM_015292470 XM_015283382 XM_015279016 XM_015281004 XM_015289712 XM_015286183 XM_004945102 XM_004942982 XM_015289938 XM_015296380 XM_015294268 XM_015292936 XM_015277715 XM_413799 XM_015293116 XM_015287683 XM_015294063 XM_015286182 XM_015290832 XM_004938809
XM_015301833 XM_004943195 XM_015301839 XM_015298200 XM_015300469 XM_015276104 XM_004943194 XM_015298194 XM_015283381 XM_015290423 XM_015289713 XM_425837 XM_003641852 XM_015279018
